Organism: Homo sapiens
Source: Harmonizome dataset ENCODE Transcription Factor Targets
Set type: transcription factor
Association: target gene-transcription factor associations by binding of transcription factor near transcription start site of gene
Measurement: transcription factor DNA-binding by ChIP-seq

Genes (842):
AARS1, ABCA11P, ABCB8, ABCC5, ABCG4, ABHD17B, ABHD2, ABHD8, ACAP2, ACOT8, ACSM3, ACTMAP, ACTR1A, ADNP2, AGPAT1, AK2, AKAP19, AKAP8L, AKR1C4, AKT1S1, AKTIP, ALG10B, ALG11, ALKBH6, ALKBH7,
ANAPC15, ANKHD1, ANKHD1-EIF4EBP3, ANKRD11, ANKRD16, ANKRD39, ANKRD54, ANKZF1, ANP32E, AP2A1, AP3D1, APOC2, APOE, ARFGEF2, ARFIP2, ARFRP1, ARHGEF28, ARID4A, ARL16, ARMC1, ARMH1, ARRDC4, ARVCF, ASAH1, ASF1B,
ASPA, ASRGL1, ASTN1, ATF6B, ATF7, ATG9A, ATMIN, ATP13A1, ATP5F1B, ATP5IF1, ATP5MC1, ATP5MK, ATP5PD, ATP6AP2, ATP6V1F, ATP7B, AVPI1, B3GNT9, B4GALT7, BABAM1, BATF2, BBS12, BCAS3, BDNF-AS, BICDL3P,
BLOC1S3, BMAL2, BORCS8, BORCS8-MEF2B, BPGM, BPIFB2, BPIFB6, BTD, BTF3L4, BUB1B, BUB3, BZW1, C12orf60, C15orf40, C19orf48P, C1S, C20orf203, C20orf96, C22orf39, C2CD3, C4BPB, C5orf15, C5orf22, C5orf34, C6orf62,
C9orf85, CA2, CA5A, CAMTA1, CANX, CASD1, CASP8AP2, CBLB, CBX5, CCDC159, CCDC59, CCDC61, CCL15, CCT7, CDC23, CDCA3, CDK2AP2, CDK5RAP3, CDKN3, CDR2, CENPA, CENPO, CENPQ, CEP131, CEP44,
CEP68, CETN3, CETN4P, CFAP20, CHD2, CHD4, CHN1, CIAO2A, CKAP2L, CKS1B, CMIP, CNOT3, CNPY3, COMMD9, COPA, COPE, COPZ1, COQ8A, CREB3L2, CREB3L4, CROT, CRY2, CRYZL1, CYB5A, CYB5R5,
CYP1A1, CYP2G1P, CYTH1, CYTH2, DAPK3, DCAF11, DCAF15, DCAF4, DCAF7, DCTN4, DCTN6, DCTPP1, DCUN1D4, DCUN1D5, DDOST, DDX24, DDX39A, DDX49, DEXI, DHX38, DIAPH3, DLGAP5, DLL1, DNAAF3, DNAJB4,
DNAJB5, DNAL4, DNM2, DOLPP1, DPH2, DRC10, DRC3, DROSHA, DUSP10, DUSP22, DUSP6, DYNC1I2, EDC3, EDC4, EDEM2, EDEM3, EGLN1, EGLN3, EIF2AK3, EIF4A1, EIF6, ELMO2, ELOC, EMC9, ENSA,
EPM2AIP1, ERG28, ERGIC3, ERI3, EVI5L, F2, FAM117A, FAM161A, FAM184A, FAM193B, FANCB, FANK1, FASTKD5, FAXDC2, FBH1, FBLN7, FBXO24, FBXO38, FBXO7, FBXO8, FCHO2, FGL1, FH, FHIP1A, FIZ1,
FKBP7, FKBPL, FLAD1, FLJ21408, FLJ42351, FNBP4, FRMD5, FRYL, FRZB, FTL, FUBP1, G3BP1, GABPB1, GABPB1-IT1, GAREM1, GATAD2A, GATAD2B, GATB, GBF1, GDF9, GET3, GLCCI1, GLO1, GLRX5, GNA12,
GNG2, GOLGB1, GOLPH3L, GOSR1, GPALPP1, GPAM, GPR108, GPR137C, GRK6, GSDMD, GTF3C5, GTPBP1, GXYLT2, GYS1, H2AZ2, H3-3B, H4C3, HACL1, HAPLN2, HBP1, HDAC4, HDGFL2, HECTD3, HECTD4, HGS,
HIBADH, HINFP, HINT2, HK2, HMBS, HMGCS1, HMGCS2, HMGXB4, HMMR, HNRNPA1, HNRNPA1P10, HNRNPC, HNRNPUL1, HOMEZ, HOOK1, HPS3, HS3ST5, HSP90B1, HSPA5, HSPB6, HYCC1, HYKK, IDH1, IFI27L1, IFIH1,
IFT27, IGF2, IGF2R, IGSF22, INCENP, INO80B, INO80B-WBP1, INPP1, INTS14, INTS4, IP6K1, IPO4, IQCN, IRAG1-AS1, ISOC2, ITFG2, ITSN1, JPT1, JPT2, JUP, KAT6B, KAT7, KATNB1, KCNAB2, KCND3,
KCNJ13, KCTD2, KDM4B, KDM7A, KDM8, KHSRP, KIAA0232, KIF21A, KIF24, KLF6, KLHDC10, KMT5A, KMT5C, KPNB1, LAMTOR4, LAPTM4A, LASP1, LCA5, LENG1, LIN37, LIN7C, LMAN2, LMBR1L, LMBRD2, LOC100499194,
LOC100507217, LOC100507373, LOC100507501, LOC257396, LOC284632, LOC286059, LOC374443, LOC440600, LOC644656, LOC653486, LPA, LPIN2, LRCH4, LRRC45, LRRC49, LUZP1, LZTS3, MACO1, MAF1, MAGI3, MAN1A1, MANF, MAP3K11, MAP3K13, MAP3K14,
MAP3K3, MAP3K4, MATCAP1, MCCD1, MCM3, MDC1, MEAK7, MED19, MED24, MED29, METTL13, METTL22, METTL25, MGC16025, MIIP, MIR1227, MIR1243, MIR3175, MIR3193, MIR3652, MIR4258, MIR4273, MIR4479, MIR4498, MIR4647,
MIR4734, MIR638, MIR658, MLH1, MLLT1, MLLT10P1, MMAB, MMP11, MMUT, MOCS2, MON1B, MORC2, MORF4L2, MOSPD2, MOSPD3, MPV17L2, MRM1, MRPL18, MRPL37, MRPL4, MRPL51, MRPS12, MRPS23, MRTFA, MSANTD4,
MSMO1, MTFR2, MTHFS, MTMR12, MTMR4, MTOR, MVD, MVK, MXD1, MXD4, MYH10, MYH9, MYL12B, NAA15, NAA60, NACC1, NAIF1, NAPG, NBPF1, NBR1, NCAPD2, NCSTN, NDUFA11, NDUFAF8, NDUFC1,
NDUFS8, NEAT1, NEMP1, NEU1, NF2, NFATC2IP, NFE2L1, NFE2L2, NFIA, NGDN, NLK, NME9, NPHP4, NR1D1, NR1D2, NSMCE1, NUBP2, NUDCD2, NUDT2, NUDT21, NUFIP1, NUMB, NUP88, NXT1, ODAD4,
OGDH, OGFOD1, OPA3, ORMDL2, OS9, OSBP, OSBPL2, OSER1, OTUB2, P4HB, PABPN1, PACSIN2, PAF1, PAIP2B, PANK2, PBXIP1, PC, PCED1A, PCF11, PCGF5, PCK1, PCMTD1, PCMTD2, PCNA-AS1, PCNX3,
PCYOX1L, PDCD11, PDE3B, PDIA6, PDRG1, PDS5A, PDXP, PEF1, PET100, PEX13, PFKFB1, PGS1, PHTF2, PI4KA, PIK3C3, PIK3R1, PIM1, PIN1, PJA2, PLAGL2, PLEKHJ1, PMS2P3, PNPO, PODNL1, POFUT1,
POLG2, POLM, POLR2K, PPM1B, PPME1, PPP1R21, PPP1R3F, PPP2R1A, PPP6R3, PPRC1, PRADC1, PRDM10, PRDM10-DT, PRKACA, PRKCD, PRMT1, PROCR, PROSER3, PRPF31, PRR11, PSMA1, PSMA3-AS1, PSMA5, PSMB1, PSMB3,
PSMC4, PTBP1, PTK2B, PTRH2, PTRHD1, PUS10, PWWP2A, PYGM, QPCTL, R3HDM1, RAB11B, RAB3A, RAB3GAP1, RAB40B, RAB40C, RAB4B, RAB4B-EGLN2, RAB5B, RAB8A, RABAC1, RAD54L, RALB, RAP2B, RASAL2, RBM15,
RBM27, RBM4, RBM42, RDH16, RDX, RFWD3, RFX1, RFXANK, RIN1, RNF141, RNF5P1, RPAIN, RPIA, RPL18A, RPL36, RPLP2, RPRD1B, RPS27, RRP15, RTN4, RUMY1, RUMY2, RUMY4, RUVBL2, SARNP,
SARS2, SAXO6, SBDSP1, SCAND2P, SCARB1, SCARNA13, SCGB1C1, SDF2L1, SEC14L2, SERBP1, SETD5, SF3A2, SF3B6, SFPQ, SH2D4A, SHARPIN, SHC1, SIGLEC1, SIVA1, SKA2, SKP2, SLA2, SLC11A2, SLC20A1, SLC22A7,
SLC25A25, SLC25A28, SLC25A42, SLC2A8, SLC35B1, SLC35B2, SLC35H1, SLC39A1, SLC9A8, SMARCD2, SMG8, SMIM7, SNAP29, SNHG10, SNHG11, SNIP1, SNORA60, SNORA70, SNORA71E, SNORD12, SNORD12B, SNORD12C, SNORD1A, SNORD1B, SNORD59A,
SNORD60, SNRNP40, SNRPA, SNRPD2, SNTB1, SNX1, SNX18, SP1, SP2, SP3, SP4, SPAG7, SPATC1L, SPC24, SPOP, SPSB3, SPTLC2, SPTLC3, SRRM3, SS18L2, SSTR2, STARD7, STAT2, STIM2, STIP1,
STK11, STK40, STRA13, STRN, STT3A, STX5, SUFU, SUOX, SWSAP1, SYDE2, SYVN1, TADA1, TBC1D10B, TBC1D17, TBC1D5, TBCE, TBP, TBX3, TCERG1, TCF3, TCP1, TDRKH, TEPSIN, TESK2, TFG,
TFPT, THAP10, TICRR, TIMM10B, TMC7, TMEM160, TMEM167A, TMEM184C, TMEM205, TMEM263, TMEM38A, TMEM53, TMEM60, TMPO, TMX2, TMX2-CTNND1, TNFRSF10B, TNFRSF1A, TNFSF4, TNP2, TNRC18, TNRC6B, TOM1, TOM1L2, TOMM40,
TOP2A, TP53TG1, TPCN1, TPRG1L, TPRN, TPX2, TRAF2, TRAF7, TRAFD1, TRAPPC12, TRAPPC6A, TRIM35, TRIM4, TRIM45, TRIP10, TRMT1, TSPAN31, TTBK1, TTBK2, TTC41P, TTI1, TTI2, TTLL5, TUBB4B, TUG1,
TXNDC12, TXNDC16, TXNL4B, TYW1B, UBB, UBE2C, UBOX5, UBP1, UQCRQ, UROD, USF3, USO1, USP1, USP32, USP42, USP5, UVRAG, VANGL1, VBP1, VCP, VMAC, VMP1, VPS16, VSNL1, WBP1,
WBP11, WBP1L, WBP2, WDCP, WHAMM, XAB2, XPO1, XRCC2, XRCC3, XRCC4, YBX1, YIF1A, YJU2, YTHDF1, ZBTB20, ZBTB3, ZBTB5, ZCCHC17, ZFAS1, ZFYVE21, ZGPAT, ZMAT2, ZMYM2, ZMYM5, ZMYND8,
ZNF101, ZNF138, ZNF143, ZNF17, ZNF20, ZNF202, ZNF211, ZNF346, ZNF384, ZNF398, ZNF425, ZNF430, ZNF44, ZNF443, ZNF493, ZNF519, ZNF524, ZNF548, ZNF555, ZNF556, ZNF564, ZNF574, ZNF597, ZNF626, ZNF682,
ZNF687, ZNF691, ZNF714, ZNF724, ZNF77, ZNF776, ZNF799, ZNF823, ZNF883, ZNF91, ZNFX1, ZRANB3, ZSCAN20, ZSWIM1, ZSWIM3, ZSWIM4, ZYG11B

Gene list: CEBPZ
CCAAT/enhancer binding protein (C/EBP), zeta.  (NCBI Entrez Gene Database, 10153)
Link: http://www.ncbi.nlm.nih.gov/gene/10153
